GO term: chemokine receptor transport out of membrane raft
Species: Homo sapiens
Database: Gene Ontology annotations
Description: The directed movement of a chemokine receptor out of a membrane raft.
Identifier: GO:0032600
Synonyms: chemokine receptor translocation out of membrane raft; chemokine receptor transport out of lipid raft
Parent terms: is a protein transport out of membrane raft; is a chemokine receptor transport within lipid bilayer
Aspect: biological process
Evidence codes: IEA electronic annotation; ISS sequence or structural similarity

Genes annotated directly (1):
- CD24 (CD24 molecule): involved in, ISS; IEA
